# pronephric field specification

Organism: Homo sapiens
Source: Gene Ontology annotations
Aspect: biological process
Evidence codes: IEA electronic annotation; ISS sequence or structural similarity

The process in which regions of the embryo are delineated into the area in which the pronephric kidney will develop.

Genes annotated directly (2):
- PAX2 (paired box 2): involved in, ISS
- PAX8 (paired box 8): involved in, ISS; IEA

Identifier: GO:0039003
Synonyms: pronephric kidney field specification
Parent terms: is a kidney field specification; part of pronephros development
